Compound: halothane
Species: Homo sapiens
Database: DrugCentral

Targets (23):
- GABRA1 (gamma-aminobutyric acid type A receptor subunit alpha1): positive allosteric modulator; mechanism of action; ion channel
- GABRA2 (gamma-aminobutyric acid type A receptor subunit alpha2): positive allosteric modulator; mechanism of action; ion channel
- GABRA3 (gamma-aminobutyric acid type A receptor subunit alpha3): positive allosteric modulator; mechanism of action; ion channel
- GABRA4 (gamma-aminobutyric acid type A receptor subunit alpha4): positive allosteric modulator; mechanism of action; ion channel
- GABRA5 (gamma-aminobutyric acid type A receptor subunit alpha5): positive allosteric modulator; mechanism of action; ion channel
- GABRA6 (gamma-aminobutyric acid type A receptor subunit alpha6): positive allosteric modulator; mechanism of action; ion channel
- GABRB1 (gamma-aminobutyric acid type A receptor subunit beta1): positive allosteric modulator; mechanism of action; ion channel
- GABRB2 (gamma-aminobutyric acid type A receptor subunit beta2): positive allosteric modulator; mechanism of action; ion channel
- GABRB3 (gamma-aminobutyric acid type A receptor subunit beta3): positive allosteric modulator; mechanism of action; ion channel
- GABRD (gamma-aminobutyric acid type A receptor subunit delta): positive allosteric modulator; mechanism of action; ion channel
- GABRE (gamma-aminobutyric acid type A receptor subunit epsilon): positive allosteric modulator; mechanism of action; ion channel
- GABRG1 (gamma-aminobutyric acid type A receptor subunit gamma1): positive allosteric modulator; mechanism of action; ion channel
- GABRG2 (gamma-aminobutyric acid type A receptor subunit gamma2): positive allosteric modulator; mechanism of action; ion channel
- GABRG3 (gamma-aminobutyric acid type A receptor subunit gamma3): positive allosteric modulator; mechanism of action; ion channel
- GABRP (gamma-aminobutyric acid type A receptor subunit pi): positive allosteric modulator; mechanism of action; ion channel
- GABRQ (gamma-aminobutyric acid type A receptor subunit theta): positive allosteric modulator; mechanism of action; ion channel
- GLRA1 (glycine receptor alpha 1): positive modulator; mechanism of action; ion channel
- GLRB (glycine receptor beta): positive modulator; mechanism of action; ion channel
- KCNK10 (potassium two pore domain channel subfamily K member 10): opener; mechanism of action; ion channel
- KCNK18 (potassium two pore domain channel subfamily K member 18): opener; mechanism of action; ion channel
- KCNK2 (potassium two pore domain channel subfamily K member 2): opener; mechanism of action; ion channel
- KCNK3 (potassium two pore domain channel subfamily K member 3): opener; mechanism of action; ion channel
- KCNK9 (potassium two pore domain channel subfamily K member 9): opener; mechanism of action; ion channel
